histone H4K20 trimethyltransferase activity
Xenopus tropicalis, Gene Ontology annotations

Catalysis of the reaction: L-lysyl(20)-[histone H4] + 3 S-adenosyl-L-methionine = 3 H+ + N(6),N(6),N(6)-trimethyl-L-lysyl(20)-[histone H4] + 3 S-adenosyl-L-homocysteine. This reaction is the addition of three methyl groups to the lysine residue at position 20 of the histone H4 protein, producing histone H4K20me3.

Identifier: GO:0140943
Synonyms: histone H4K20 trimethylase activity; histone H4K20 trimethylation; histone lysine N-trimethyltransferase activity (H4-K20 specific)
Parent terms: is a histone H4K20 methyltransferase activity
Aspect: molecular function
Evidence codes: IEA electronic annotation

Genes annotated directly (2):
- LOC116406437 (SET and MYND domain-containing protein 5-like): enables, IEA
- smyd5 (SMYD family member 5): enables, IEA
